pyruvate transmembrane transport
Macaca mulatta, Gene Ontology annotations

The directed movement of pyruvate across a membrane.

Identifier: GO:1901475
Synonyms: pyruvate membrane transport
Parent terms: is a pyruvate transport; is a carboxylic acid transmembrane transport
Child terms with annotated genes: pyruvate import into mitochondria (3)
Aspect: biological process
Evidence codes: IEA electronic annotation

Genes annotated directly (2):
- SLC16A3 (solute carrier family 16 member 3): involved in, IEA
- SLC16A7 (solute carrier family 16 member 7): involved in, IEA

Further genes annotated to more specific terms (3):
MPC2, MPC1, MPC1L
